# SOHLH1 (spermatogenesis and oogenesis specific basic helix-loop-helix 1)

Organism: Homo sapiens
Source: ChEA3, GTEx co-expression library
Content: the 300 genes whose expression follows the factor's most closely across GTEx samples

Co-expressed genes (300):
CABP1, ANKRD24, PHF24, OLFM1, LINGO1, MPPED1, COL26A1, FAM163B, TBR1, CCK, LRFN2, PRKAR1B, GRM2, CAMK2A, KCNS1, KIF5A, ADGRA1, KCNH3, DOC2A, SYN1, MGAT5B, PNMA3, STX1A, R3HDM1, LINC01168,
SLC30A3, FXYD7, ATXN7L3, RIMS3, CSMD1, DLGAP2, BRSK1, GABBR2, FAM81A, SULT4A1, ABHD8, KCNC2, MIR124-2HG, DLGAP1-AS4, PACSIN1, CBLN2, DGKZ, HECW1, KCNV1, SNCB, CLEC2L, FBXL19, DPF1, MAP1A, TAFA1,
BRINP2, HAPLN4, SMIM43, PIN1, SLC17A7, RAB6B, NANOS3, CACNG3, EIF4E1B, ELAVL4, STK32C, RAB3A, RPH3A, SNPH, CHD5, KCNN1, NRGN, LIMK1, CREG2, NLK, LINC01007, KCNAB2, ATCAY, PNMA8B, RGS4,
FSD1, RNF208, ADGRB2, PI4KA, HSD11B1L, CAMK2N1, NPM2, FBXO41, MAP3K10, TESPA1, CHN1, C11orf87, LMO4, ENC1, JPH3, CALM3, KIAA1549L, STMN1, CTNNA2, TMEM132D, AGBL4, SERP2, NRSN2, LINC00507, ELFN2,
DLGAP1, KIF1A, BHLHA9, GNG3, RUNDC3A, RNF157, ATRNL1, TOLLIP, DAGLA, TAFA2, MCF2L2, KCNIP3, GDAP1L1, SLC6A17, CEND1, LINC02217, C2CD4C, PTPRD-DT, LINC02043, LINC01164, PLEKHM2, SEPTIN5, PTPRT, SEPTIN3, SCAMP5,
NRG3, TAGLN3, RNFT2, KIF3C, GAP43, CHCHD6, LINC01234, NELL1, CACNG7, GRIN1, EVI5L, MAPK10, AGAP3, KCNJ4, NCALD, ZDHHC22, SYP, CASKIN1, GRIN2A, FAIM2, ADGRB1, COL20A1, ITPKA, FOXG1, FAM120A2P,
UNC5A, NEUROD6, SHANK1, PDZD4, RAPGEF4, HS3ST4, NYAP1, SMIM10L2B, KLHDC3, C1orf216, PNMA6A, DNM1, CCDC184, NCS1, SVOP, SLITRK1, VSNL1, ASPNAT, PGBD5, RIMS4, BTBD8, CDK5R1, SYT3, MCHR2, SYN3,
ENTREP2, DPP10-AS1, SERPINI1, NSMF, LRFN5, GRIA3, CA11, ADCY1, ZNF365, LINC01361, CHRNB2, SYT13, SYT1, RORB, FBLL1, TRIM37, TTC9B, DPP10, SNX32, SCG3, ELAVL2, NELL2, BAP1, NOS1AP, RTP1,
SYN2, YWHAH, GABRA3, DLGAP3, TNPO2, KCTD16, STMN3, FEZF2, PDXP, CHRM1, LANCL2, RIMKLA, CRACDL, CPLX1, VAMP2, OR14I1, APBA2, CAMK1G, CALHM1, FRMPD4, DBNDD1, DCTN1, HAR1B, DEAF1, SYNGR3,
STOML1, ARHGDIG, SCN3B, FRS3, MAPK8IP2, LINC01476, NALF1, ABCB9, IQSEC1, DLG4, C2orf80, GIT1, BMERB1, SLC25A22, ERI3, TCEAL5, GNB1, SNTG1, LRRTM4, RTN3, VSTM2A-OT1, SV2B, KIF5C, ACOT7, CIT,
TMEM59L, TTBK1, MAP7D2, SPHK2, BTBD2, GSK3A, CACNG8, ERC2, FAM171A2, OLFM3, VSTM2L, RASL10A, IDS, NRSN1, CCDC92, KATNB1, WASF1, BRINP1, SNAI3-AS1, LHX2, LINC01721, LIN28B-AS1, IQSEC2, NR2F1-AS1, LINC01793,
SLC4A10, WSB2, B3GAT1, PANX2, CDIP1, KCNK4, BRD3OS, BEX5, LINC01122, ANKRD19P, CNNM1, CNTNAP2, NEFM, CDK5R2, TSPOAP1, KCNA2, BSN, PLPPR5, CAMKK1, HTR3B, GPRIN1, DLG2, EMX1, CEP15, AK5
